Relations of Homo sapiens ST8SIA2 in curated interaction databases, through Pathway Commons

ST8SIA2 interacts with GOLM1 (BioGRID) [PMID 33961781]; HNRNPCL1 (BioGRID) [PMID 33961781]; HS3ST1 (BioGRID) [PMID 33961781]; HSPA13 (BioGRID) [PMID 33961781]; IGF2R (BioGRID) [PMID 33961781]; NCAM1 (HPRD) [PMID 8702635]; NMU (BioGRID) [PMID 33961781]; PCDH1 (BioGRID) [PMID 33961781]; ST8SIA4 (BioGRID) [PMID 33961781]; TMEM59 (BioGRID) [PMID 33961781].